SLC39A14 (Homo sapiens): relations recorded in MSigDB transcription factor motif sets

SLC39A14 has its expression controlled by CEBPA; FOXJ2; GATA6; HNF1A; HNF4A; PAX4; PDX1; PRRX2; SOX9; SPI1; SREBF1; TCF3.